Gene list: GOBP_G2_MI_TRANSITION_OF_MEIOTIC_CELL_CYCLE
Species: Homo sapiens
Database: MSigDB 2026.2.Hs, GO biological process
Description: G2/MI transition of meiotic cell cycle
Exact source: GO:0008315

Members (8):
- CDC25B (cell division cycle 25B)
- CDC25C (cell division cycle 25C)
- PDIK1L (PDLIM1 interacting kinase 1 like)
- PKMYT1 (protein kinase, membrane associated tyrosine/threonine 1)
- USP17L2 (ubiquitin specific peptidase 17 like family member 2)
- NDC80 (NDC80 kinetochore complex component)
- STK35 (serine/threonine kinase 35)
- CDC25A (cell division cycle 25A)
